Curated Gene Ontology annotations of one organism
Evidence codes: ISS sequence or structural similarity

mitochondrial inner membrane (cellular component, GO:0005743)
- MT-CYB (Cytochrome b): located in, ISS

Organism: Necromys lasiurus
